# Lipidoses

Organism: Homo sapiens
Source: Harmonizome dataset CTD Gene-Disease Associations
Set type: disease
Association: gene-disease associations by manual literature curation
Measurement: association by literature curation

Genes (98):
GDPD3 NR0B2 FADS2 LSS SERPINA3 NUPR1 FNDC4 SCD HPN ASAH1 AP1S1 SLC2A3 TAGLN FABP1 ASNS DEPP1 PPARG WIPI1 INHBE KCNH2 CYP2D6 ABCB1 CYP3A4 CAT CYP2C19
SLC22A2 CASP3 CYP2C9 GSTP1 HMGCS1 STMN1 GLS2 SREBF1 FOS NR3C1 HTR2C ABCC2 PHYH GOT2 PRL UGT2B17 SLC6A6 MACROH2A1 CYP1A2 CASP7 ALDH1A1 UBA52 HAL PECR EGR1
HMGCR HMGB2 MLX MANBA PC DCAF8 TNF SULT2A1 CMTM6 SREBF2 GJA1 BCL2 RBL2 NREP MRPS18B GNAT1 HMOX1 IGFBP1 EPHX1 NR1D1 TIMM10B NPVF GCK EGFR SLC6A4
GAD1 APOA4 HIGD1A MSMO1 LOXL1 FMO1 JUN PGD GADD45A CPPED1 CYP2C8 ADORA1 ABCC3 SOD1 TEX261 CES2 HPX IL33 BAX BLOC1S6 RCOR1 SH3GL3 ACACB

Link: http://ctdbase.org/detail.go?type=disease&acc=MESH:D008064
